Organism: Homo sapiens
Source: miEAA, miRBase Seed family mature

microRNAs (1):
hsa-miR-3190-5p

microRNA set: CUGGCCA
